Organism: Xenopus laevis
Source: Alliance of Genome Resources disease annotations
Evidence codes: IEA electronic annotation

Associated genes (1):
- itpr2.L (inositol 1,4,5-trisphosphate receptor, type 2 L homeolog): implicated via orthology, IEA based on ITPR2 (Hsa)

Disease: isolated anhidrosis with normal sweat glands
An anhidrosis that has material basis in homozygous mutation in the ITPR2 gene on chromosome 12p11.
Identifier: DOID:0060603
Synonyms: ANHD; Dann-Epstein-Sohar syndrome; ITPR2-RELATED CONDITION
Parent terms: is a anhidrosis
